microRNA set: Exoc7
Species: Mus musculus
Database: miEAA, miRTarBase mature

microRNAs (1):
mmu-miR-15a-5p
